Disease: Diamond-Blackfan anemia 18
Species: Caenorhabditis elegans
Database: Alliance of Genome Resources disease annotations
Description: A Diamond-Blackfan anemia that has material basis in heterozygous mutation in the RPL18 gene on chromosome 19q13.33.
Identifier: DOID:0111896
Synonyms: DBA18; RPL18-RELATED CONDITION; RPL18-related Diamond-Blackfan anemia
Parent terms: is a autosomal dominant disease; is a Diamond-Blackfan anemia
Evidence codes: IEA electronic annotation

Associated genes (1):
- rpl-18 (Large ribosomal subunit protein eL18): implicated via orthology, IEA based on RPL18 (Hsa)
